GO term: negative regulation of endoplasmic reticulum stress-induced intrinsic apoptotic signaling pathway
Species: Drosophila melanogaster
Database: Gene Ontology annotations
Description: Any process that stops, prevents or reduces the frequency, rate or extent of an endoplasmic reticulum stress-induced intrinsic apoptotic signaling pathway.
Identifier: GO:1902236
Synonyms: down regulation of apoptosis in response to ER stress; down regulation of apoptosis triggered by ER stress; down regulation of endoplasmic reticulum stress-induced apoptosis; down regulation of ER stress-induced apoptosis; down regulation of intrinsic apoptotic signaling pathway in response to endoplasmic reticulum stress; down regulation of intrinsic apoptotic signaling pathway induced by endoplasmic reticulum stress
Parent terms: is a regulation of endoplasmic reticulum stress-induced intrinsic apoptotic signaling pathway; is a negative regulation of response to endoplasmic reticulum stress; is a negative regulation of intrinsic apoptotic signaling pathway
Regulates: negatively regulates intrinsic apoptotic signaling pathway in response to endoplasmic reticulum stress
Aspect: biological process
Evidence codes: ISS sequence or structural similarity

Genes annotated directly (1):
- Opa1 (Optic atrophy 1): involved in, ISS
